Organism: Homo sapiens
Source: miEAA, GO Annotations indirect mature

microRNAs (8):
hsa-miR-1-3p, hsa-miR-16-5p, hsa-miR-186-5p, hsa-miR-218-5p, hsa-miR-26b-5p, hsa-miR-30a-5p, hsa-miR-93-5p, hsa-miR-98-5p

microRNA set: TTT complex (GO:0110078)
